Pathway: glycine N-methyltransferase deficiency pathway
Species: Homo sapiens
Database: Rat Genome Database Pathway Ontology annotations
Description: A condition due to defects in glycine N-methyltransferase (GNMT). As a component of methionine, homocysteine and folate metabolism among others, the defective enzyme potentially disrupts many metabolic pathways.
Identifier: PW:0002299
Synonyms: hypermethioninemia due to glycine N-methyltransferase deficiency pathway; hypermethioninemia due to GNMT deficiency pathway
Parent terms: is a inborn error of amino acid metabolism pathway
Evidence codes: EXP inferred from experiment

Genes annotated directly: EXP from SMPDB (19):
- AHCY (adenosylhomocysteinase)
- AMD1 (adenosylmethionine decarboxylase 1)
- BHMT (betaine--homocysteine S-methyltransferase)
- CBS (cystathionine beta-synthase)
- CHDH (choline dehydrogenase)
- CTH (cystathionine gamma-lyase)
- DNMT1 (DNA methyltransferase 1)
- IL4I1 (interleukin 4 induced 1)
- MARS1 (methionyl-tRNA synthetase 1)
- MAT2A (methionine adenosyltransferase 2A)
- MAT2B (methionine adenosyltransferase 2 non-catalytic beta subunit)
- MSRB2 (methionine sulfoxide reductase B2)
- MSRB3 (methionine sulfoxide reductase B3)
- MTAP (methylthioadenosine phosphorylase)
- MTFMT (mitochondrial methionyl-tRNA formyltransferase)
- MTHFR (methylenetetrahydrofolate reductase)
- MTR (5-methyltetrahydrofolate-homocysteine methyltransferase)
- SHMT1 (serine hydroxymethyltransferase 1)
- SRM (spermidine synthase)
